Organism: Canis lupus familiaris
Source: Gene Ontology annotations
Aspect: biological process
Evidence codes: IEA electronic annotation

Genes annotated directly (1):
- RPL22 (ribosomal protein L22): involved in, IEA

GO term: translation at presynapse
Translation that occurs at the presynapse.
Identifier: GO:0140236
Parent terms: is a translation at synapse
